# urethral fold of male

Organism: Mus musculus
Source: Alliance of Genome Resources curated wild-type expression
Aspect: anatomical structure

The urethral fold of male (TS:20-TS:27) is the mesenchyme adjacent to the epithelium of phallic urethra that is thought to fuse during internalization of the urethra in males, however whether or not this mesenchyme fuses is unclear. Present in both males and females from E12.5 (Suzuki et al., 2002). Part of the genital tubercle of male/female, part of the urethra of male/female and part of the phallic urethra of male/female. As the genital tubercle becomes the penis/clitoris, the urethral folds become part of the penile/clitoral urethra. Absent after internalisation of the urethra in postnatal males.  Absent from postnatal females.

Genes expressed here (14):
- Isl1 (ISL1 transcription factor, LIM/homeodomain): (TS23, RNA in situ)
- Ar (androgen receptor): (TS23, RNA in situ) PMID:9533962
- Lhx4 (LIM homeobox protein 4): (TS23, RNA in situ)
- Aldoa (aldolase A, fructose-bisphosphate): (TS20, RNA in situ) PMID:27173853
- Sqstm1 (sequestosome 1): (TS23, RNA in situ)
- Esrrg (estrogen-related receptor gamma): (TS23, RNA in situ)
- Ndrg2 (N-myc downstream regulated gene 2): (TS23, RNA in situ)
- Efnb2 (ephrin B2): (TS27, immunohistochemistry) PMID:41398470
- Myl9 (myosin, light polypeptide 9, regulatory): (TS23, RNA in situ)
- Dgkk (diacylglycerol kinase kappa): (TS26, immunohistochemistry) PMID:26162297
- Smc2 (structural maintenance of chromosomes 2): (TS20, RNA in situ) PMID:27173853
- Crip2 (cysteine rich protein 2): (TS23, RNA in situ)
- Nfib (nuclear factor I/B): (TS23, RNA in situ)
- Six6 (sine oculis-related homeobox 6): (TS23, RNA in situ)

Identifier: EMAPA:18693
Parent terms: is a urethral fold; part of genital tubercle of male
